Organism: Homo sapiens
Source: Rat Genome Database disease ontology annotations
Evidence codes: EXP inferred from experiment

Genes annotated directly (1):
- SERPINA1 (serpin family A member 1): EXP from CTD PMID:17659342

Further genes annotated to more specific terms (6):
- FOS (Fos proto-oncogene, AP-1 transcription factor subunit)
- SLC19A2 (solute carrier family 19 member 2)
- AVP (arginine vasopressin)
- POMC (proopiomelanocortin)
- TKT (transketolase)
- PTGS2 (prostaglandin-endoperoxide synthase 2)

Disease: thiamine deficiency disease
A nutritional deficiency disease that is characterized by low levels of thiamine.
Identifier: DOID:0070313
Synonyms: thiamine deficiencies; thiamine deficiency
Parent terms: is a Vitamin B Deficiency
Child terms with annotated genes: thiamine-responsive megaloblastic anemia syndrome (1); Wernicke-Korsakoff syndrome (2); Wernicke encephalopathy (3)
